pentachlorophenol
Homo sapiens, DSigDB

Evidence: PubChem bioassay activity

Targets (18):
- AHR (aryl hydrocarbon receptor): Potency 3.3678 uM; AhR Potency (uM) 12.9028 uM; AhR Potency (uM) 30.5672 uM; Potency 39.8107 uM
- ALDH1A1 (aldehyde dehydrogenase 1 family member A1): Potency 17.7828 uM
- CRHBP (corticotropin releasing hormone binding protein)
- CRHR2 (corticotropin releasing hormone receptor 2)
- ESR1 (estrogen receptor 1): Potency 8.5353 uM; Ratio Potency (uM) 10.7453 uM; Potency 27.2431 uM; ER Potency (uM) 31.7631 uM
- GMNN (geminin DNA replication inhibitor): Potency 8.1995 uM
- HPGD (15-hydroxyprostaglandin dehydrogenase): Potency 14.1254 uM
- LYPLA2 (lysophospholipase 2)
- MCL1 (MCL1 apoptosis regulator, BCL2 family member)
- NFE2L2 (NFE2 like bZIP transcription factor 2): Ratio Potency (uM) 4.75718 uM; Potency 23.1093 uM; Potency 24.3365 uM; Potency 26.6032 uM
- NR1H4 (nuclear receptor subfamily 1 group H member 4): Potency 25.1189 uM
- NR2E3 (nuclear receptor subfamily 2 group E member 3)
- PLK1 (polo like kinase 1): Potency 26.6795 uM
- PPARG (peroxisome proliferator activated receptor gamma): Potency 3.3979 uM
- TDP1 (tyrosyl-DNA phosphodiesterase 1): Potency 20.5962 uM; Potency 23.1093 uM
- TSHR (thyroid stimulating hormone receptor): Potency 31.6228 uM
- USP1 (ubiquitin specific peptidase 1): Potency 79.4328 uM
- VDR (vitamin D receptor): Potency 39.8107 uM; Potency 89.1251 uM
